GO term: oxidoreductase activity, acting on the CH-CH group of donors
Species: Candida albicans SC5314
Database: Gene Ontology annotations
Description: Catalysis of an oxidation-reduction (redox) reaction in which a CH-CH group acts as a hydrogen or electron donor and reduces a hydrogen or electron acceptor.
Identifier: GO:0016627
Parent terms: is a oxidoreductase activity
Child terms with annotated genes: succinate dehydrogenase activity (6); dihydroorotate dehydrogenase activity (1); oxidoreductase activity, acting on the CH-CH group of donors, NAD or NADP as acceptor (18); oxidoreductase activity, acting on the CH-CH group of donors, oxygen as acceptor (5); oxidoreductase activity, acting on the CH-CH group of donors, quinone or related compound as acceptor (2); steroid dehydrogenase activity, acting on the CH-CH group of donors (1); oxidoreductase activity, acting on the CH-CH group of donors, with a flavin as acceptor (1); protoporphyrinogen oxidase activity (1)
Aspect: molecular function
Evidence codes: IEA electronic annotation

Genes annotated directly: enables, IEA (7):
- CAALFM_CR08920WA (uncharacterized protein)
- DFG10 (putative polyprenol reductase)
- SDH1 (succinate dehydrogenase flavoprotein subunit)
- SDH12 (Sdh12p)
- POX1 (Pox1p)
- TSC13
- POX1-3 (acyl-CoA oxidase)

Further genes annotated to more specific terms (22):
CAALFM_C102270CA, CAALFM_C201690WA, CAALFM_C202420CA, CAALFM_C205130WA, CAALFM_C209500WA, CAALFM_C406360CA, CAALFM_C406710WA, DUS4, ERG24, ERG4, FAS1, HEM13, HEM14, MET8, OSM1, OSM2, PXP2, SDH2, SMM1, SPS20, TYR1, URA1
